Organism: Homo sapiens
Source: TargetScanHuman 8.0
Method: default predictions from seed matches in 3' UTRs; a lower score predicts stronger repression

Cumulative weighted context++ score -0.4 or lower (17):
- CNPY3 (canopy FGF signaling regulator 3)
- TWF1 (twinfilin actin binding protein 1)
- LINC03122 (long independently transcribed non-coding RNA 3122)
- HAT1 (histone acetyltransferase 1)
- SRSF3 (serine and arginine rich splicing factor 3)
- RAD51L3-RFFL (RAD51L3-RFFL readthrough)
- CSPG5 (chondroitin sulfate proteoglycan 5)
- SP5 (Sp5 transcription factor)
- TOB1 (transducer of ERBB2, 1)
- ABHD17B (abhydrolase domain containing 17B, depalmitoylase)
- XXbac-BPG32J3.20
- FOXO1 (forkhead box O1)
- RUBCNL (rubicon like autophagy enhancer)
- PIM1 (Pim-1 proto-oncogene, serine/threonine kinase)
- DENND2B (DENN domain containing 2B)
- BTAF1 (B-TFIID TATA-box binding protein associated factor 1)
- GPX8 (glutathione peroxidase 8 (putative))

Score from -0.4 to -0.2 (53):
DCBLD2, TXLNG, EIF5A2, GOLGA3, ABHD17A, RASSF3, NFE2L1, ZNF740, PTEN, SEMA3A, CTDSPL2, DYNLL1, GPR153, COL6A6, H3-3B, ARMC8, TANC1, RP11-1055B8.7, IL23R, STK4, ZNF436-AS1, SORCS1, SMOC1, FLRT2, MAP3K7,
WIPF3, BTBD3, ASB4, COPS7B, ARHGAP5, SMAD2, TSC22D2, ATXN7L3, RAPGEFL1, ZC3HAV1, RFFL, ST6GALNAC6, ARID4B, MYLK2, MTA3, FGF9, MARK1, PRRC2C, MAML3, PIK3R1, SMARCD2, RBM7, AFF3, CDH7, HCN1,
DOCK3, CNKSR2, TENM2

Score weaker than -0.2, or not scored (104):
- AAK1 (AP2 associated kinase 1)
- ACTR3 (actin related protein 3)
- AHSA2P (activator of HSP90 ATPase homolog 2, pseudogene)
- ARHGAP44 (Rho GTPase activating protein 44)
- B3GAT2 (beta-1,3-glucuronyltransferase 2)
- B3GNT9 (UDP-GlcNAc:betaGal beta-1,3-N-acetylglucosaminyltransferase 9)
- BCL11B (BCL11 transcription factor B)
- BCORL1 (BCL6 corepressor like 1)
- BZW1 (basic leucine zipper and W2 domains 1)
- C1orf21 (chromosome 1 open reading frame 21)
- CADM1 (cell adhesion molecule 1)
- CAPRIN1 (cell cycle associated protein 1)
- CCDC85C (coiled-coil domain containing 85C)
- CD47 (CD47 molecule)
- CDH11 (cadherin 11)
- CDK4 (cyclin dependent kinase 4)
- CELF2 (CUGBP Elav-like family member 2)
- CELSR3 (cadherin EGF LAG seven-pass G-type receptor 3)
- CLDN10 (claudin 10)
- CXCR5 (C-X-C motif chemokine receptor 5)
- CYTIP (cytohesin 1 interacting protein)
- DAAM1 (dishevelled associated activator of morphogenesis 1)
- DKK2 (dickkopf Wnt signaling pathway inhibitor 2)
- DNAJB1 (DnaJ heat shock protein family (Hsp40) member B1)
- DNAJC21 (DnaJ heat shock protein family (Hsp40) member C21)
- ELAVL2 (ELAV like RNA binding protein 2)
- EPB41L1 (erythrocyte membrane protein band 4.1 like 1)
- FASTK (Fas activated serine/threonine kinase)
- FAT3 (FAT atypical cadherin 3)
- FBN1 (fibrillin 1)
- FNIP2 (folliculin interacting protein 2)
- GAB2 (GRB2 associated binding protein 2)
- GABRB3 (gamma-aminobutyric acid type A receptor subunit beta3)
- GAPVD1 (GTPase activating protein and VPS9 domains 1)
- GRHL2 (grainyhead like transcription factor 2)
- GRIN2A (glutamate ionotropic receptor NMDA type subunit 2A)
- GRIN3A (glutamate ionotropic receptor NMDA type subunit 3A)
- GUCY1A2 (guanylate cyclase 1 soluble subunit alpha 2)
- GXYLT1 (glucoside xylosyltransferase 1)
- HECW2 (HECT, C2 and WW domain containing E3 ubiquitin protein ligase 2)
- IGF1 (insulin like growth factor 1)
- INPP5K (inositol polyphosphate-5-phosphatase K)
- IPO7 (importin 7)
- IRX5 (iroquois homeobox 5)
- KCNJ15 (potassium inwardly rectifying channel subfamily J member 15)
- KCNQ3 (potassium voltage-gated channel subfamily Q member 3)
- KDM5B (lysine demethylase 5B)
- KLHDC10 (kelch domain containing 10)
- LINC03040 (long independently transcribed non-coding RNA 3040)
- MAML2 (mastermind like transcriptional coactivator 2)
- MARCHF4 (membrane associated ring-CH-type finger 4)
- MIDEAS (mitotic deacetylase associated SANT domain protein)
- MLLT1 (MLLT1 super elongation complex subunit)
- NCKAP5 (NCK associated protein 5)
- NDUFB4 (NADH:ubiquinone oxidoreductase subunit B4)
- NFAT5 (nuclear factor of activated T cells 5)
- NFYA (nuclear transcription factor Y subunit alpha)
- NHSL2 (NHS like 2)
- NKX2-3 (NK2 homeobox 3)
- NR2C2 (nuclear receptor subfamily 2 group C member 2)
- PDE4A (phosphodiesterase 4A)
- PLAGL2 (PLAG1 like zinc finger 2)
- PLXNA4 (plexin A4)
- POU2F1 (POU class 2 homeobox 1)
- PPP3CB (protein phosphatase 3 catalytic subunit beta)
- PSMB5 (proteasome 20S subunit beta 5)
- RAB11FIP4 (RAB11 family interacting protein 4)
- RAP1A (RAP1A, member of RAS oncogene family)
- RBM12 (RNA binding motif protein 12)
- REV1 (REV1 DNA directed polymerase)
- RHOQ (ras homolog family member Q)
- RNF125 (ring finger protein 125)
- RRAGC (Ras related GTP binding C)
- SACK1G (scaffolding CK1 anchoring protein G)
- SCNM1 (sodium channel modifier 1)
- SEPTIN7 (septin 7)
- SHB (SH2 domain containing adaptor protein B)
- SHFL (shiftless antiviral inhibitor of ribosomal frameshifting)
- SLAIN2 (SLAIN family member 2)
- SLC12A5 (solute carrier family 12 member 5)
- SLC4A8 (solute carrier family 4 member 8)
- SOX12 (SRY-box transcription factor 12)
- SPATS2L (spermatogenesis associated serine rich 2 like)
- SRPK2 (SRSF protein kinase 2)
- SRSF1 (serine and arginine rich splicing factor 1)
- STK35 (serine/threonine kinase 35)
- SURF2 (surfeit 2)
- TBL1X (transducin beta like 1 X-linked)
- TBX2 (T-box transcription factor 2)
- TENM1 (teneurin transmembrane protein 1)
- TET3 (tet methylcytosine dioxygenase 3)
- TMEM115 (transmembrane protein 115)
- TMEM178B (transmembrane protein 178B)
- TMOD1 (tropomodulin 1)
- TRHDE (thyrotropin releasing hormone degrading enzyme)
- TRPM3 (transient receptor potential cation channel subfamily M member 3)
- UBE2N (ubiquitin conjugating enzyme E2 N)
- UNC5C (unc-5 netrin receptor C)
- YOD1 (YOD1 deubiquitinase)
- ZNF207 (zinc finger protein 207)
- ZNF507 (zinc finger protein 507)
- ZNF827 (zinc finger protein 827)
- ZNRF2 (zinc and ring finger 2)
- ZZZ3 (zinc finger ZZ-type containing 3)

microRNA family: miR-486-5p (seed CCUGUAC)
Members: hsa-miR-486-5p UCCUGUACUGAGCUGCCCCGAG
